Organism: Arabidopsis thaliana
Source: Gene Ontology annotations
Aspect: cellular component
Evidence codes: IDA direct assay

Genes annotated directly (1):
- PMH1 (putative mitochondrial RNA helicase 1): located in, IDA PMID:27456972

GO term: viral replication complex
Specific locations and structures in the virus infected cell involved in replicating the viral genome.
Identifier: GO:0019034
Parent terms: is a host cell nuclear part
